# negative regulation of phosphatidylinositol 3-kinase/protein kinase B signal transduction

Organism: Rattus norvegicus
Source: Gene Ontology annotations
Aspect: biological process
Evidence codes: IBA biological aspect of ancestor; IDA direct assay; IEA electronic annotation; IGI genetic interaction; IMP mutant phenotype; ISO sequence orthology; ISS sequence or structural similarity

Any process that stops, prevents, or reduces the frequency, rate or extent of phosphatidylinositol 3-kinase/protein kinase B signal transduction.

Genes annotated directly (19):
- Ptpn1 (protein tyrosine phosphatase, non-receptor type 1): involved in, IMP PMID:31502193
- Inpp5e (inositol polyphosphate-5-phosphatase E): involved in, IDA PMID:21436142
- Nherf1 (NHERF family PDZ scaffold protein 1): acts upstream of or within, ISO | involved in, ISS; ISO
- Mir146a (microRNA 146a): acts upstream of, ISO
- Phlda3 (pleckstrin homology-like domain, family A, member 3): involved in, ISS; IBA; ISO
- Cryba1 (crystallin, beta A1): involved in, IMP PMID:21993393
- Mir449a (microRNA 449a): acts upstream of, ISO
- Pten (phosphatase and tensin homolog): acts upstream of or within, ISO | involved in, ISO
- Flcn (folliculin): acts upstream of or within, ISO | involved in, ISS
- Pik3ip1 (phosphoinositide-3-kinase interacting protein 1): involved in, IBA; IEA; ISO
- Mir145 (microRNA 145): involved in, IDA (part of negative regulation of cardiac muscle hypertrophy) PMID:23624080
- Inpp5k (inositol polyphosphate-5-phosphatase K): involved in, IBA; IEA; ISO
- Klf4 (KLF transcription factor 4): involved in, IMP PMID:19531492
- Mir20a (microRNA 20a): acts upstream of, ISO
- Mir423 (microRNA 423): acts upstream of or within negative effect, ISO
- Phlpp1 (PH domain and leucine rich repeat protein phosphatase 1): involved in, IMP PMID:20819118; ISO
- Mir144 (microRNA 144): acts upstream of, IGI with Fpr2 (occurs in neuron; occurs in brain) PMID:30511586
- Wdr91 (WD repeat domain 91): involved in, IEA
- Ppp2ca (protein phosphatase 2 catalytic subunit alpha): acts upstream of or within, ISO | involved in, ISS; ISO

Genes annotated directly: involved in, IEA; ISO (12):
- Ptprj (protein tyrosine phosphatase, receptor type, J)
- Plekha1 (pleckstrin homology domain containing A1)
- Sfrp5 (secreted frizzled-related protein 5)
- Mul1 (mitochondrial E3 ubiquitin protein ligase 1)
- Nop53 (NOP53 ribosome biogenesis factor)
- Mstn (myostatin)
- Dag1 (dystroglycan 1)
- Aim2 (absent in melanoma 2)
- Usp49 (ubiquitin specific peptidase 49)
- Trem2 (triggering receptor expressed on myeloid cells 2)
- Epha7 (Eph receptor A7)
- Pdcd6 (programmed cell death 6)

Genes annotated directly: acts upstream of or within, ISO (21):
Bank1 Btn2a2 Cavin3 Dlg1 Drd2 Drd3 Igf1r Lingo1 Lmbrd1 Lox Mir143 Mtm1 Ncor1 Nherf2 Otud3 Pou5f1 Ppara Sco1 Serpine2 Smpd3 Tsc2

Genes annotated directly: involved in, ISS; ISO (6):
Cib1, Dab2ip, Hyal2, Magi2, Plk3, Them4

Genes annotated directly: involved in, ISO (27):
Fkbp5, Sirt1, RT1-M3-1, Ppp2r1a, Mmp3, Pip5kl1, Mirlet7f-1, Mir206, Rubcn, Pik3cb, Sh2b3, Rack1, Obscn, Cdkn2a, Nlrc3, Ddit3, Mir29a, Mir29b2, Twist1, Stambp, Mirlet7f2, Gper1, Cntnap2, Sirt7, Mir29b1,
Mir29b-3, Mirlet7f-1os

Identifier: GO:0051898
Synonyms: negative regulation of phosphatidylinositol 3-kinase signaling/protein kinase B signal transduction; negative regulation of PI3K-PKB/Akt pathway; negative regulation of PI3K/Akt signal transduction; negative regulation of PI3K/PKB signal transduction
Parent terms: is a regulation of phosphatidylinositol 3-kinase/protein kinase B signal transduction; is a negative regulation of intracellular signal transduction
Regulates: negatively regulates phosphatidylinositol 3-kinase/protein kinase B signal transduction
